alpha-(1,2)-fucosyltransferase activity
Macaca mulatta, Gene Ontology annotations

Catalysis of the transfer of an L-fucosyl group from GDP-beta-L-fucose to an acceptor molecule to form an alpha-(1->2) linkage.

Identifier: GO:0031127
Synonyms: alpha-(1->2)-fucosyltransferase activity; alpha-1,2-fucosyltransferase activity
Parent terms: is a fucosyltransferase activity
Child terms with annotated genes: galactoside 2-alpha-L-fucosyltransferase activity (3)
Aspect: molecular function
Evidence codes: IEA electronic annotation

Genes annotated directly (2):
- FUT1 (fucosyltransferase 1): enables, IEA
- LOC722582: enables, IEA

Further genes annotated to more specific terms (1):
A0A5F7ZUL7
